GO term: enzyme regulator activity
Species: Gallus gallus
Database: Gene Ontology annotations
Description: A molecular function regulator that modulates a catalytic activity.
Identifier: GO:0030234
Synonyms: catalytic regulator activity; enzyme modulator
Parent terms: is a molecular function regulator activity
Child terms with annotated genes: enzyme inhibitor activity (307); enzyme activator activity (435); cyclase regulator activity (12); kinase regulator activity (200); phosphatase regulator activity (74); nitric-oxide synthase regulator activity (4); histone deacetylase regulator activity (2); ornithine decarboxylase regulator activity (3); cysteine-type endopeptidase regulator activity involved in apoptotic process (12); ligase regulator activity (1); ubiquitin-protein transferase regulator activity (19); GTP cyclohydrolase I regulator activity (1); nucleoside-triphosphatase regulator activity (391); peptidase regulator activity (175); methyltransferase regulator activity (2)
Aspect: molecular function
Further genes annotated only to more specific terms: 953
Evidence codes: IBA biological aspect of ancestor; IEA electronic annotation

Genes annotated directly (3):
- RAB3GAP2 (RAB3 GTPase activating non-catalytic protein subunit 2): contributes to, IBA
- THADA (THADA, armadillo repeat containing): enables, IBA; IEA
- MAT2B (methionine adenosyltransferase 2B): enables, IBA; IEA

Genes annotated directly: enables, IEA (15):
- RGN (regucalcin)
- RGNL (regucalcin like)
- BRCC3 (BRCA1/BRCA2-containing complex subunit 3)
- PSMD2 (proteasome 26S subunit, non-ATPase 2)
- AHCYL1 (adenosylhomocysteinase like 1)
- SLN (sarcolipin)
- PSMD1 (proteasome 26S subunit, non-ATPase 1)
- CFLAR (CASP8 and FADD like apoptosis regulator)
- DPM2 (dolichyl-phosphate mannosyltransferase subunit 2, regulatory)
- PSMD3 (proteasome 26S subunit, non-ATPase 3)
- SEPTIN2 (septin 2)
- TRIB1 (tribbles pseudokinase 1)
- SBF1 (SET binding factor 1)
- SBF2 (SET binding factor 2)
- MTMR9 (myotubularin related protein 9)

Genes annotated directly: enables, IBA (7):
- A0A3Q3AUQ1
- ACTR5 (ARP5 actin-related protein 5 homolog)
- COX6A1 (cytochrome c oxidase subunit 6A1)
- LOC416924 (thyroid adenoma-associated protein homolog)
- PRPSAP1 (phosphoribosyl pyrophosphate synthetase associated protein 1)
- PRPSAP2 (phosphoribosyl pyrophosphate synthetase associated protein 2)
- SCG5 (secretogranin V)
